triose-phosphate isomerase activity
Aspergillus nidulans FGSC A4, Gene Ontology annotations

Catalysis of the reaction: D-glyceraldehyde 3-phosphate = dihydroxyacetone phosphate.

Identifier: GO:0004807
Parent terms: is a intramolecular oxidoreductase activity, interconverting aldoses and ketoses
Aspect: molecular function
Evidence codes: IBA biological aspect of ancestor; IEA electronic annotation

Genes annotated directly (2):
- tpiA: enables, IBA; IEA
- ANIA_05908 (protein tpiB): enables, IBA; IEA
